# CHD1 (chromodomain helicase DNA binding protein 1) (part 2 of 4)

Organism: Homo sapiens
Source: TFLink, small- and large-scale evidence

Targets, continued:
EFNA2, EFNA3, EFNA4, EFNA5, EFNB1, EFNB2, EFNB3, EFR3A, EFR3B, EFS, EFTUD2, EGFL7, EGFL8, EGFR, EGLN1, EGLN2, EGLN3, EGR1, EGR2, EGR3, EHBP1, EHBP1L1, EHD1, EHD2, EHD3,
EHD4, EHF, EHHADH, EHMT1, EHMT2, EI24, EID1, EID2B, EID3, EIF1, EIF1AD, EIF1AX, EIF1B, EIF2A, EIF2AK1, EIF2AK2, EIF2AK3, EIF2AK4, EIF2B1, EIF2B2, EIF2B3, EIF2B4, EIF2B5, EIF2D, EIF2S1,
EIF2S2, EIF2S3, EIF3A, EIF3B, EIF3D, EIF3E, EIF3F, EIF3G, EIF3H, EIF3J, EIF3K, EIF3L, EIF3M, EIF4A1, EIF4A2, EIF4A3, EIF4B, EIF4E, EIF4E1B, EIF4E2, EIF4E3, EIF4EBP1, EIF4EBP2, EIF4EBP3, EIF4ENIF1,
EIF4G1, EIF4G2, EIF4G3, EIF4H, EIF5, EIF5A, EIF5A2, EIF5B, EIF6, EIPR1, ELAC1, ELAC2, ELANE, ELAPOR1, ELAPOR2, ELAVL1, ELAVL2, ELAVL3, ELAVL4, ELF1, ELF2, ELF3, ELF4, ELK1, ELK3,
ELK4, ELL, ELL2, ELL3, ELMO1, ELMO2, ELMO3, ELMOD1, ELMOD2, ELMOD3, ELN, ELOA, ELOB, ELOC, ELOF1, ELOVL1, ELOVL2, ELOVL5, ELOVL6, ELOVL7, ELP1, ELP2, ELP3, ELP4, ELP5,
ELP6, EMB, EMC1, EMC10, EMC2, EMC3, EMC4, EMC6, EMC7, EMC8, EMC9, EMD, EME1, EME2, EMG1, EMID1, EMILIN1, EMILIN2, EML1, EML2, EML3, EML5, EML6, EMP1, EMP2,
EMP3, EMSY, EMX1, EMX2, EN1, EN2, ENAH, ENC1, ENDOD1, ENDOG, ENDOU, ENDOV, ENG, ENGASE, ENHO, ENKD1, ENKUR, ENO1, ENO2, ENO3, ENO4, ENOPH1, ENOSF1, ENOX1, ENPP1,
ENPP2, ENPP3, ENPP5, ENSA, ENTPD1, ENTPD2, ENTPD3, ENTPD4, ENTPD5, ENTPD6, ENTPD7, ENTPD8, ENTR1, ENTREP1, ENTREP2, ENTREP3, ENY2, EOGT, EOLA1, EOLA2, EOMES, EP300, EP400, EP400P1, EPAS1,
EPB41, EPB41L2, EPB41L4A, EPB41L4B, EPB41L5, EPC1, EPC2, EPCAM, EPDR1, EPG5, EPHA10, EPHA2, EPHA3, EPHA4, EPHA5, EPHA6, EPHA7, EPHA8, EPHB1, EPHB2, EPHB4, EPHB6, EPHX1, EPHX2, EPHX3,
EPM2A, EPM2AIP1, EPN1, EPN3, EPOP, EPOR, EPPK1, EPRS1, EPS15, EPS15L1, EPS8, EPS8L1, EPS8L2, EPS8L3, EPSTI1, ERAL1, ERAP1, ERAP2, ERBB2, ERBB3, ERBB4, ERBIN, ERC1, ERC2, ERCC1,
ERCC2, ERCC3, ERCC4, ERCC5, ERCC6, ERCC6L, ERCC6L2, ERCC8, EREG, ERF, ERG, ERG28, ERGIC1, ERGIC2, ERGIC3, ERH, ERI2, ERI3, ERICH1, ERICH5, ERICH6, ERLEC1, ERLIN1, ERLIN2, ERLN,
ERMAP, ERMARD, ERMN, ERMP1, ERN1, ERO1A, ERO1B, ERP29, ERP44, ERRFI1, ERV3-1, ERVFRD-1, ERVK3-1, ESAM, ESCO1, ESCO2, ESD, ESF1, ESPL1, ESPN, ESR1, ESR2, ESRP1, ESRP2, ESRRA,
ESRRG, ESS2, ESYT1, ESYT2, ETAA1, ETF1, ETFA, ETFB, ETFBKMT, ETFDH, ETFRF1, ETHE1, ETNK1, ETNK2, ETNPPL, ETS1, ETS2, ETV1, ETV2, ETV3, ETV4, ETV5, ETV6, ETV7, EVA1A,
EVA1C, EVI2A, EVI5, EVI5L, EVPL, EVPLL, EVX1, EVX2, EWSR1, EXD1, EXD2, EXD3, EXO1, EXO5, EXOC1, EXOC1L, EXOC2, EXOC3, EXOC3L1, EXOC3L4, EXOC4, EXOC5, EXOC6B, EXOC7, EXOC8,
EXOG, EXOSC1, EXOSC10, EXOSC2, EXOSC3, EXOSC4, EXOSC5, EXOSC6, EXOSC7, EXOSC8, EXOSC9, EXT1, EXT2, EXTL2, EXTL3, EYA1, EYA2, EYA3, EYA4, EZH1, EZH2, EZR, F11, F11R, F12,
F2R, F2RL1, F2RL2, F2RL3, F3, F7, F8, FA2H, FAABTP, FAAH, FAAH2, FAAP100, FAAP20, FAAP24, FABP3, FABP5, FABP6, FABP7, FADD, FADS1, FADS2, FADS3, FADS6, FAF1, FAF2,
FAH, FAHD1, FAHD2A, FAIM, FAM107B, FAM110A, FAM110B, FAM110C, FAM111A, FAM114A1, FAM114A2, FAM117A, FAM117B, FAM120A, FAM120A2P, FAM120AOS, FAM120B, FAM120C, FAM124B, FAM131A, FAM131B, FAM131C, FAM133A, FAM133B, FAM135A,
FAM135B, FAM13A, FAM13B, FAM13C, FAM149A, FAM149B1, FAM151B, FAM156A, FAM161A, FAM161B, FAM162A, FAM163A, FAM167A, FAM168A, FAM168B, FAM169A, FAM171A2, FAM171B, FAM174A, FAM174B, FAM174C, FAM177A1, FAM177B, FAM178B, FAM180A,
FAM180B, FAM181B, FAM184A, FAM184B, FAM185A, FAM187A, FAM193A, FAM193B, FAM199X, FAM204A, FAM20A, FAM20B, FAM20C, FAM216A, FAM217A, FAM217B, FAM219A, FAM219B, FAM220A, FAM221A, FAM221B, FAM222A, FAM222B, FAM227A, FAM227B,
FAM228B, FAM229A, FAM229B, FAM234A, FAM234B, FAM237B, FAM241A, FAM241B, FAM24B, FAM32A, FAM3A, FAM3C, FAM43A, FAM43B, FAM47E, FAM50A, FAM50B, FAM53B, FAM53C, FAM76A, FAM76B, FAM78A, FAM78B, FAM81A, FAM89B,
FAM8A1, FAM91A1, FAN1, FANCA, FANCB, FANCC, FANCD2, FANCE, FANCG, FANCI, FANCL, FANCM, FANK1, FAR1, FAR2, FARP1, FARP2, FARS2, FARSA, FARSB, FAS, FASN, FASTK, FASTKD2, FASTKD3,
FASTKD4, FASTKD5, FAT1, FAT2, FAT4, FAU, FAXC, FAXDC2, FBF1, FBH1, FBL, FBLIM1, FBLL1, FBLN2, FBLN5, FBN1, FBN2, FBN3, FBP1, FBRS, FBRSL1, FBXL12, FBXL13, FBXL14, FBXL15,
FBXL16, FBXL17, FBXL18, FBXL19, FBXL2, FBXL20, FBXL3, FBXL4, FBXL5, FBXL6, FBXL7, FBXL8, FBXL9P, FBXO10, FBXO11, FBXO15, FBXO16, FBXO17, FBXO21, FBXO22, FBXO24, FBXO27, FBXO28, FBXO3, FBXO30,
FBXO31, FBXO32, FBXO33, FBXO34, FBXO36, FBXO38, FBXO4, FBXO40, FBXO41, FBXO42, FBXO43, FBXO44, FBXO45, FBXO46, FBXO47, FBXO48, FBXO5, FBXO6, FBXO7, FBXO8, FBXO9, FBXW11, FBXW2, FBXW4, FBXW5,
FBXW7, FBXW8, FBXW9, FCF1, FCGR2A, FCGRT, FCHO1, FCHO2, FCHSD1, FCHSD2, FCMR, FCRL6, FCRLA, FCRLB, FCSK, FDFT1, FDPS, FDX1, FDX2, FDXACB1, FDXR, FECH, FEM1A, FEM1B, FEN1,
FER, FERD3L, FERMT1, FERMT2, FERMT3, FERRY3, FES, FEV, FEZF1, FEZF2, FFAR4, FGD2, FGD4, FGD5, FGD6, FGF10, FGF11, FGF12, FGF14, FGF18, FGF2, FGF20, FGF21, FGF3, FGF4,
FGF5, FGF7, FGF8, FGF9, FGFBP3, FGFR1, FGFR1OP2, FGFR2, FGFR3, FGFR4, FGFRL1, FGGY, FGL1, FGR, FH, FHAD1, FHDC1, FHIP1A, FHIP1B, FHIP2A, FHIP2B, FHIT, FHL2, FHL3, FHOD1,
FHOD3, FIBCD1, FIBIN, FIBP, FICD, FIG4, FIGN, FIGNL1, FILIP1, FILIP1L, FIMP1, FIP1L1, FIRRM, FIS1, FITM2, FIZ1, FJX1, FKBP10, FKBP11, FKBP14, FKBP15, FKBP1A, FKBP1B, FKBP2, FKBP3,
FKBP4, FKBP5, FKBP7, FKBP8, FKBP9, FKBPL, FKRP, FKTN, FLAD1, FLCN, FLI1, FLII, FLNA, FLNB, FLNC, FLOT1, FLOT2, FLRT1, FLRT2, FLT1, FLT3, FLT3LG, FLVCR1, FLVCR2, FLYWCH1,
FLYWCH2, FMC1, FMN1, FMNL1, FMNL2, FMNL3, FMO5, FN1, FN3K, FN3KRP, FNBP1, FNBP1L, FNBP4, FNDC11, FNDC3A, FNDC3B, FNDC4, FNDC5, FNDC8, FNIP1, FNIP2, FNTA, FNTB, FOCAD, FOLH1,
FOLR3, FOS, FOSB, FOSL1, FOSL2, FOXA1, FOXA2, FOXA3, FOXB1, FOXB2, FOXC1, FOXC2, FOXD1, FOXD2, FOXD3, FOXE1, FOXF1, FOXF2, FOXG1, FOXH1, FOXI1, FOXI2, FOXI3, FOXJ1, FOXJ2,
FOXJ3, FOXK1, FOXK2, FOXL1, FOXL2, FOXL2NB, FOXM1, FOXN2, FOXN3, FOXN4, FOXO1, FOXO3, FOXO4, FOXO6, FOXP1, FOXP2, FOXP4, FOXQ1, FOXRED1, FOXS1, FPGS, FPGT, FRA10AC1, FRAS1, FRAT1,
FRAT2, FREM1, FREM2, FREM3, FRG1, FRK, FRMD3, FRMD4A, FRMD4B, FRMD5, FRMD6, FRMD8, FRMPD1, FRMPD4, FRRS1, FRS2, FRS3, FRY, FRYL, FRZB, FSAF1, FSCN1, FSCN2, FSCN3, FSD1L,
FSIP1, FST, FSTL1, FSTL3, FSTL5, FTCD, FTH1, FTL, FTO, FTSJ1, FTSJ3, FUBP1, FUBP3, FUCA1, FUCA2, FUNDC1, FUNDC2, FURIN, FUS, FUT1, FUT2, FUT7, FUT8, FUT9, FUZ,
FXN, FXR2, FXYD2, FXYD3, FXYD5, FXYD6, FXYD7, FYB2, FYCO1, FYN, FYRD1, FYTTD1, FZD1, FZD10, FZD2, FZD3, FZD4, FZD5, FZD6, FZD7, FZD8, FZD9, FZR1, G2E3, G3BP1,
G3BP2, G6PC3, G6PD, GAA, GAB1, GAB2, GAB4, GABARAP, GABARAPL1, GABARAPL2, GABBR1, GABBR2, GABPA, GABPB1, GABPB2, GABRA1, GABRA2, GABRA5, GABRA6, GABRB1, GABRB2, GABRB3, GABRE, GABRG2, GABRP,
GAD1, GAD2, GADD45A, GADD45B, GADD45G, GADD45GIP1, GAK, GAL3ST3, GAL3ST4, GALC, GALE, GALK1, GALK2, GALM, GALNS, GALNT1, GALNT10, GALNT11, GALNT12, GALNT13, GALNT14, GALNT15, GALNT17, GALNT18, GALNT2,
GALNT3, GALNT4, GALNT6, GALNT7, GALNTL5, GALNTL6, GALR1, GALR2, GALT, GAMT, GAN, GANAB, GANC, GAP43, GAPDH, GAPVD1, GAR1, GAREM1, GAREM2, GARIN1A, GARIN5A, GARNL3, GARRE1, GARS1, GART,
GAS1, GAS2, GAS2L1, GAS2L3, GAS6, GAS7, GASK1A, GASK1B, GATA2, GATA3, GATA4, GATA5, GATA6, GATAD1, GATAD2A, GATAD2B, GATB, GATC, GATD1, GATM, GBA1, GBA2, GBE1, GBGT1, GBX2,
GCA, GCAT, GCC2, GCDH, GCFC2, GCGR, GCH1, GCHFR, GCK, GCKR, GCLC, GCLM, GCM2, GCN1, GCNT1, GCNT2, GCNT3, GCSH, GDA, GDAP1, GDAP2, GDE1, GDF11, GDF15, GDF5,
GDF6, GDF7, GDF9, GDI1, GDI2, GDNF, GDPD1, GDPD4, GDPD5, GDPGP1, GEM, GEMIN2, GEMIN4, GEMIN5, GEMIN6, GEMIN7, GEMIN8, GEN1, GET1, GET3, GET4, GFER, GFI1, GFI1B, GFM2,
GFOD1, GFOD2, GFPT1, GFPT2, GFRA1, GFRA2, GFRA3, GFUS, GGA1, GGA2, GGA3, GGACT, GGCT, GGCX, GGH, GGN, GGNBP2, GGPS1, GGT7, GHDC, GHITM, GHR, GHRHR, GID4, GID8,
GIGYF1, GIGYF2, GIMAP2, GIN1, GINM1, GINS1, GINS2, GINS3, GINS4, GIPC1, GIPC2, GIPR, GIT1, GIT2, GJA1, GJA3, GJB6, GJC1, GJC2, GJD2, GK, GK5, GKAP1, GLA, GLB1,
GLB1L, GLB1L3, GLCCI1, GLCE, GLDC, GLE1, GLG1, GLI1, GLI2, GLI3, GLI4, GLIPR1, GLIPR1L1, GLIPR1L2, GLIPR2, GLIS1, GLIS2, GLIS3, GLMN, GLMP, GLO1, GLOD4, GLRA3, GLRX, GLRX2,
GLRX3, GLRX5, GLS, GLT8D1, GLT8D2, GLTP, GLUD1, GLUL, GLYATL1, GLYATL2, GLYCTK, GLYR1, GMCL1, GMDS, GMEB1, GMEB2, GMFB, GMFG, GMIP, GMNC, GMNN, GMPPA, GMPPB, GMPR, GMPR2,
GMPS, GNA11, GNA13, GNA14, GNA15, GNAI1, GNAI2, GNAI3, GNAL, GNAO1, GNAQ, GNAS, GNAT2, GNAZ, GNB1, GNB1L, GNB2, GNB4, GNB5, GNE, GNG10, GNG11, GNG12, GNG2, GNG3,
GNG4, GNG5, GNL1, GNL2, GNL3, GNL3L, GNPAT, GNPDA1, GNPDA2, GNPNAT1, GNPTAB, GNPTG, GNRH2, GNS, GOLGA1, GOLGA2, GOLGA3, GOLGA4, GOLGA5, GOLGA7, GOLGA8B, GOLGA8M, GOLGB1, GOLIM4, GOLM2,
GOLPH3, GOLPH3L, GOLT1A, GOLT1B, GON4L, GON7, GOPC, GORAB, GORASP1, GORASP2, GOSR1, GOSR2, GOT1, GOT2, GP1BB, GP6, GPA33, GPAA1, GPALPP1, GPAM, GPANK1, GPAT3, GPAT4, GPATCH11, GPATCH2,
GPATCH2L, GPATCH3, GPATCH4, GPATCH8, GPBP1, GPBP1L1, GPC1, GPC4, GPC6, GPCPD1, GPD2, GPER1, GPHN, GPHRA, GPHRB, GPI, GPKOW, GPLD1, GPM6A, GPM6B, GPN1, GPN2, GPN3, GPNMB, GPR107,
GPR108, GPR12, GPR132, GPR137, GPR137B, GPR137C, GPR143, GPR146, GPR148, GPR15, GPR153, GPR155, GPR156, GPR157, GPR158, GPR160, GPR161, GPR162, GPR17, GPR173, GPR176, GPR180, GPR183, GPR19, GPR20,
GPR21, GPR26, GPR27, GPR3, GPR35, GPR37, GPR37L1, GPR39, GPR6, GPR61, GPR63, GPR75, GPR85, GPRC5A, GPRC5B, GPRC5C, GPRIN1, GPRIN2, GPRIN3, GPS1, GPS2, GPSM1, GPSM2, GPSM3, GPT2,
GPX1, GPX2, GPX4, GPX8, GRAMD1A, GRAMD1B, GRAMD1C, GRAMD2A, GRAMD2B, GRAMD4, GRB10, GRB14, GRB2, GRB7, GREB1L, GREM1, GREP1, GRHL2, GRHL3, GRHPR, GRIA1, GRIA4, GRID1, GRID2, GRIFIN,
GRIK1, GRIK3, GRIK4, GRIK5, GRIN1, GRIN2A, GRIN2B, GRIN2D, GRINA, GRIP1, GRIPAP1, GRK2, GRK3, GRK4, GRK5, GRK6, GRM1, GRM2, GRM3, GRM7, GRM8, GRN, GRP, GRPEL1, GRPEL2,
GRPR, GRSF1, GRWD1, GSAP, GSC, GSDMD, GSDME, GSE1, GSK3A, GSK3B, GSKIP, GSN, GSPT1, GSPT2, GSR, GSS, GSTA4, GSTCD, GSTM2, GSTM3, GSTM4, GSTM5, GSTO1, GSTO2, GSTP1,
GSTZ1, GTF2A1, GTF2A2, GTF2B, GTF2E1, GTF2E2, GTF2F1, GTF2F2, GTF2H1, GTF2H2C, GTF2H3, GTF2H4, GTF2H5, GTF2I, GTF2IRD1, GTF3A, GTF3C1, GTF3C2, GTF3C3, GTF3C4, GTF3C5, GTF3C6, GTPBP1, GTPBP10, GTPBP2,
GTPBP3, GTPBP4, GTPBP6, GTPBP8, GTSE1, GTSF1, GTSF1L, GUCA2A, GUCD1, GUCY1A1, GUCY1A2, GUCY2C, GUK1, GULP1, GUSB, GVQW3, GXYLT1, GXYLT2, GYG1, GYPA, GYPC, GYPE, GYS1, GZF1, GZMM,
H1-0, H1-1, H1-10, H1-2, H1-3, H1-4, H1-5, H2AC11, H2AC12, H2AC14, H2AC18, H2AC20, H2AC21, H2AC25, H2AC4, H2AC6, H2AC7, H2AJ, H2AX, H2AZ1, H2AZ2, H2BC11, H2BC12, H2BC13, H2BC14,
H2BC15, H2BC17, H2BC18, H2BC21, H2BC26, H2BC3, H2BC4, H2BC5, H2BC9, H3-3A, H3C1, H4C1, H4C7, H6PD, HAAO, HABP4, HACD1, HACD2, HACD3, HACE1, HACL1, HACL2, HADH, HADHA, HADHB,
HAGH, HAGHL, HAND1, HAND2, HAP1, HAPLN1, HAPLN3, HAPSTR1, HARBI1, HARS1, HARS2, HAS1, HAS2, HASPIN, HAT1, HAUS1, HAUS2, HAUS3, HAUS4, HAUS5, HAUS6, HAUS7, HAUS8, HAVCR2, HAX1,
HBD, HBEGF, HBP1, HBQ1, HBS1L, HCCS, HCFC1, HCFC1R1, HCFC2, HCK, HCN1, HCN2, HCN3, HCST, HDAC1, HDAC10, HDAC11, HDAC2, HDAC3, HDAC4, HDAC5, HDAC6, HDAC7, HDAC9, HDDC2,
HDDC3, HDGF, HDGFL2, HDGFL3, HDHD2, HDHD3, HDIP1, HDLBP, HEATR1, HEATR4, HEATR5A, HEATR5B, HEATR6, HEBP1, HEBP2, HECA, HECTD1, HECTD2, HECTD3, HECTD4, HECW2, HEG1, HELLS, HELQ, HELT,
HELZ, HELZ2, HEMK1, HEMK2, HENMT1, HERC1, HERC2, HERC3, HERC4, HERC5, HERC6, HERPUD1, HERPUD2, HES1, HES2, HES3, HES4, HES5, HES6, HES7, HESX1, HEXA, HEXB, HEXD, HEXIM1,
HEXIM2, HEY1, HEY2, HFM1, HGD, HGH1, HGS, HGSNAT, HHAT, HHEX, HHIP, HIBADH, HIBCH, HIC1, HID1, HIF1A, HIF1AN, HIF3A, HIGD1A, HIGD2A, HIGD2B, HIKESHI, HILPDA, HINFP, HINT2,
HINT3, HIP1, HIP1R, HIPK1, HIPK2, HIPK3, HIRA, HIRIP3, HIVEP1, HIVEP2, HIVEP3, HJURP, HJV, HK1, HK2, HLA-A, HLA-B, HLA-DMA, HLA-DOB, HLA-DPA1, HLA-DPB1, HLCS, HLF, HLTF, HLX,
HM13, HMBOX1, HMBS, HMCES, HMCN1, HMCN2, HMG20A, HMG20B, HMGA1, HMGA2, HMGB1, HMGB2, HMGB3, HMGCL, HMGCR, HMGCS1, HMGCS2, HMGN1, HMGN2, HMGN3, HMGN4, HMGN5, HMGXB3, HMGXB4, HMMR,
HMOX2, HMX1, HMX2, HMX3, HNF1A, HNF1B, HNF4A, HNF4G, HNRNPA0, HNRNPA1, HNRNPA2B1, HNRNPA3, HNRNPAB, HNRNPC, HNRNPD, HNRNPDL, HNRNPF, HNRNPH1, HNRNPH2, HNRNPH3, HNRNPK, HNRNPL, HNRNPLL, HNRNPM, HNRNPR,
HNRNPU, HNRNPUL1, HNRNPUL2, HNRNPUL2-BSCL2, HOATZ, HOMER1, HOMER2, HOMER3, HOMEZ, HOOK1, HOOK2, HOOK3, HOXA1, HOXA10, HOXA11, HOXA13, HOXA2, HOXA3, HOXA4, HOXA5, HOXA6, HOXA7, HOXA9, HOXB13, HOXB2,
HOXB3, HOXB4, HOXB5, HOXB6, HOXB7, HOXB8, HOXB9, HOXC10, HOXC11, HOXC12, HOXC13, HOXC4, HOXC5, HOXC9, HOXD1, HOXD10, HOXD11, HOXD12, HOXD13, HOXD3, HOXD8, HOXD9, HP1BP3, HPCAL1, HPDL,
HPF1, HPN, HPRT1, HPS1, HPS3, HPS4, HPS5, HPS6, HPSE2, HR, HRAS, HRCT1, HRH1, HRH2, HRH3, HRK, HROB, HS1BP3, HS2ST1, HS3ST1, HS3ST2, HS3ST3A1, HS3ST3B1, HS3ST5, HS3ST6,
HS6ST2, HS6ST3, HSBP1, HSBP1L1, HSCB, HSD11B1, HSD11B1L, HSD11B2, HSD17B10, HSD17B11, HSD17B12, HSD17B14, HSD17B4, HSD17B6, HSD17B8, HSD3B7, HSDL1, HSDL2, HSF1, HSF2, HSF2BP, HSF4, HSP90AA1, HSP90AB1, HSP90B1,
HSPA12A, HSPA13, HSPA14, HSPA1A, HSPA1B, HSPA1L, HSPA2, HSPA4, HSPA4L, HSPA5, HSPA6, HSPA8, HSPA9, HSPB1, HSPB6, HSPB8, HSPBAP1, HSPBP1, HSPD1, HSPE1, HSPE1-MOB4, HSPG2, HSPH1, HTATIP2, HTATSF1,
HTD2, HTR1B, HTR1D, HTR1E, HTR2C, HTR3A, HTR4, HTR5A, HTR7, HTRA1, HTRA2, HTRA4, HTT, HUNK, HUS1, HUWE1, HVCN1, HYAL2, HYAL3, HYCC1, HYCC2, HYI, HYKK, HYLS1, HYOU1,
HYPK, IAH1, IARS1, IARS2, IBA57, IBTK, ICA1, ICA1L, ICAM1, ICAM4, ICAM5, ICE1, ICE2, ICMT, ID1, ID2, ID3, ID4, IDE, IDH1, IDH2, IDH3A, IDH3B, IDH3G, IDI1,
IDNK, IDO1, IDS, IDUA, IER2, IER3, IER3IP1, IER5, IER5L, IFFO1, IFFO2, IFI16, IFI27L1, IFI27L2, IFI30, IFI35, IFI6, IFIH1, IFIT5, IFITM1, IFITM2, IFITM3, IFNAR1, IFNAR2, IFNGR1,
IFNGR2, IFNLR1, IFRD1, IFRD2, IFT122, IFT140, IFT172, IFT20, IFT22, IFT25, IFT27, IFT38, IFT46, IFT52, IFT54, IFT56, IFT57, IFT70B, IFT74, IFT80, IFT81, IFT88, IFTAP, IGBP1, IGDCC3,
IGF1R, IGF2BP1, IGF2BP2, IGF2BP3, IGF2R, IGFBP2, IGFBP3, IGFBP4, IGFBP5, IGFBP6, IGFBP7, IGFL4, IGFLR1, IGHJ6, IGHMBP2, IGHV1-69-2, IGKV3-20, IGLC2, IGLJ6, IGLV1-44, IGLV11-55, IGLV3-21, IGLV3-25, IGLV4-69, IGLV7-46,
IGSF11, IGSF3, IGSF8, IHH, IK, IKBIP, IKBKB, IKBKE, IKBKG, IKZF1, IKZF2, IKZF3, IKZF4, IKZF5, IL10RA, IL10RB, IL11, IL12B, IL12RB1, IL12RB2, IL13RA1, IL15, IL15RA, IL17B, IL17D,
IL17RA, IL17RB, IL17RC, IL17RD, IL18, IL18R1, IL19, IL1R1, IL1RAP, IL20, IL20RA, IL22RA1, IL23A, IL24, IL27RA, IL2RB, IL3, IL32, IL3RA, IL40, IL4I1, IL4R, IL5, IL5RA, IL6,
IL6R, IL6ST, IL7, IL9R, ILDR1, ILF2, ILF3, ILK, ILKAP, ILRUN, IMMP1L, IMMP2L, IMMT, IMP3, IMP4, IMPA1, IMPA2, IMPACT, IMPDH1, IMPDH2, IMPG1, INA, INAFM1, INAFM2, INAVA,
INCA1, INCENP, INF2, ING1, ING2, ING3, ING4, ING5, INHA, INHBA, INHBB, INHBE, INKA1, INKA2, INO80, INO80B, INO80B-WBP1, INO80C, INO80D, INO80E, INPP1, INPP4A, INPP4B, INPP5A, INPP5B,
INPP5D, INPP5E, INPP5F, INPP5K, INPPL1, INSC, INSIG1, INSIG2, INSL6, INSM1, INSM2, INSR, INSRR, INSYN1, INSYN2A, INSYN2B, INTS1, INTS10, INTS11, INTS12, INTS13, INTS14, INTS15, INTS2, INTS3,
INTS4, INTS5, INTS6, INTS7, INTS8, INTS9, INTU, INVS, IP6K1, IP6K2, IPCEF1, IPMK, IPO11, IPO13, IPO4, IPO5, IPO7, IPO8, IPO9, IPPK, IQANK1, IQCB1, IQCC, IQCE, IQCH,
IQCK, IQCM, IQCN, IQGAP1, IQGAP2, IQGAP3, IQSEC1, IRAG2, IRAK1, IRAK1BP1, IRAK2, IRAK3, IRAK4, IREB2, IRF1, IRF2, IRF2BP1, IRF2BP2, IRF2BPL, IRF3, IRF4, IRF5, IRF7, IRF8, IRF9,
IRGQ, IRS1, IRS2, IRS4, IRX1, IRX2, IRX2-DT, IRX3, IRX4, IRX5, IRX6, ISCA1, ISCA2, ISCU, ISG15, ISG20, ISG20L2, ISL1, ISL2, ISLR2, ISM1, ISOC1, ISOC2, IST1, ISY1,
ISYNA1, ITCH, ITFG1, ITFG2, ITGA1, ITGA2, ITGA2B, ITGA3, ITGA4, ITGA5, ITGA6, ITGA7, ITGA8, ITGA9, ITGAE, ITGAV, ITGAX, ITGB1, ITGB1BP1, ITGB2, ITGB3, ITGB3BP, ITGB4, ITGB5, ITGB8,
ITGBL1, ITIH4, ITK, ITLN1, ITM2B, ITM2C, ITPA, ITPK1, ITPKA, ITPKB, ITPKC, ITPR1, ITPR2, ITPR3, ITPRID2, ITPRIP, ITPRIPL2, ITSN1, ITSN2, IVD, IVNS1ABP, IWS1, IZUMO4, JADE1, JADE2,
JADE3, JAG1, JAG2, JAGN1, JAK1, JAK2, JAKMIP1, JAKMIP2, JAM2, JAM3, JARID2, JCAD, JDP2, JHY, JKAMP, JMJD1C, JMJD4, JMJD6, JMJD7, JMJD8, JMY, JOSD1, JOSD2, JPH2, JPH3,
JPT1, JPT2, JRK, JRKL, JSRP1, JTB, JUN, JUNB, JUND, JUP, KALRN, KANK1, KANK2, KANK3, KANK4, KANSL1, KANSL1L, KANSL2, KANSL3, KANTR, KARS1, KAT14, KAT2B, KAT5, KAT6A,
KAT6B, KAT7, KAT8, KATNAL1, KATNAL2, KATNB1, KATNBL1, KATNIP, KAZALD1, KAZN, KBTBD11, KBTBD2, KBTBD3, KBTBD4, KBTBD6, KBTBD8, KCMF1, KCNA1, KCNA2, KCNAB1, KCNAB2, KCNAB3, KCNB1, KCNB2, KCNC1,
KCNC3, KCNC4, KCND2, KCND3, KCNE3, KCNF1, KCNG1, KCNG3, KCNH1, KCNH2, KCNH3, KCNH4, KCNH5, KCNH7, KCNH8, KCNIP1, KCNIP2, KCNIP4, KCNJ10, KCNJ11, KCNJ12, KCNJ2, KCNJ3, KCNJ4, KCNJ5,
KCNJ6, KCNK1, KCNK10, KCNK12, KCNK13, KCNK15, KCNK2, KCNK4, KCNK5, KCNMA1, KCNMB4, KCNN1, KCNN2, KCNN3, KCNN4, KCNQ2, KCNQ3, KCNQ4, KCNQ5, KCNS1, KCNS3, KCNT1, KCNT2, KCP, KCTD1,
KCTD10, KCTD11, KCTD12, KCTD13, KCTD14, KCTD15, KCTD16, KCTD17, KCTD18, KCTD2, KCTD20, KCTD21, KCTD3, KCTD5, KCTD6, KCTD7, KCTD8, KCTD9, KDELR1, KDELR2, KDELR3, KDF1, KDM1A, KDM1B, KDM2A,
KDM2B, KDM3A, KDM3B, KDM4A, KDM4B, KDM4C, KDM4D, KDM5A, KDM5B, KDM5C, KDM5D, KDM6A, KDM6B, KDM7A, KDM8, KDR, KDSR, KEAP1, KGD4, KHDC1, KHDC4, KHDRBS1, KHDRBS2, KHDRBS3, KHK,
KHNYN, KHSRP, KIAA0040, KIAA0232, KIAA0319, KIAA0319L, KIAA0408, KIAA0513, KIAA0586, KIAA0753, KIAA0825, KIAA0930, KIAA1143, KIAA1191, KIAA1217, KIAA1328, KIAA1549, KIAA1586, KIAA1614, KIAA1671, KIAA1755, KIAA1958, KIAA2012, KIAA2013, KICS2,
KIDINS220, KIF11, KIF12, KIF13A, KIF14, KIF15, KIF16B, KIF18A, KIF18B, KIF1A, KIF1B, KIF1C, KIF20A, KIF20B, KIF21A, KIF22, KIF23, KIF26A, KIF26B, KIF27, KIF2A, KIF2C, KIF3A, KIF3B, KIF3C,
KIF4A, KIF5A, KIF5B, KIF6, KIF9, KIFAP3, KIFBP, KIFC1, KIFC2, KIFC3, KIN, KIR2DL4, KIRREL1, KIRREL3, KISS1R, KITLG, KIZ, KLC1, KLC2, KLC4, KLF1, KLF10, KLF11, KLF13, KLF14,
KLF16, KLF17, KLF2, KLF3, KLF4, KLF5, KLF6, KLF7, KLF8, KLF9, KLHDC1, KLHDC10, KLHDC2, KLHDC3, KLHDC4, KLHDC7A, KLHDC7B, KLHDC8B, KLHDC9, KLHL11, KLHL12, KLHL14, KLHL17, KLHL18, KLHL2,
KLHL20, KLHL21, KLHL22, KLHL23, KLHL24, KLHL26, KLHL27, KLHL28, KLHL29, KLHL3, KLHL30, KLHL32, KLHL33, KLHL35, KLHL36, KLHL38, KLHL40, KLHL42, KLHL5, KLHL7, KLHL8, KLHL9, KLK11, KLK13, KLK2,
KLK3, KLKB1, KLLN, KLRG1, KLRG2, KLRK1, KMO, KMT2A, KMT2B, KMT2C, KMT2D, KMT2E, KMT5A, KMT5B, KMT5C, KNDC1, KNL1, KNOP1, KNSTRN, KNTC1, KPNA1, KPNA2, KPNA3, KPNA4, KPNA5,
KPNA6, KPNA7, KPNB1, KPTN, KRABD2, KRABD3, KRABD4, KRABD5, KRAS, KRCC1, KREMEN1, KREMEN2, KRI1, KRIT1, KRR1, KRT10, KRT10-AS1, KRT15, KRT18, KRT19, KRT7, KRT79, KRT8, KRT80, KRT86,
KRTAP19-1, KRTAP19-3, KRTAP2-3, KRTAP2-4, KRTAP21-2, KRTCAP2, KRTCAP3, KRTDAP, KSR1, KSR2, KTN1, KXD1, KY, KYAT1, KYAT3, L1CAM, L1TD1, L2HGDH, L3HYPDH, L3MBTL1, L3MBTL3, L3MBTL4, LACC1, LACTB, LACTB2,
LAD1, LAG3, LAGE3, LAMA1, LAMA2, LAMA3, LAMA4, LAMA5, LAMB1, LAMB2, LAMB3, LAMC1, LAMC2, LAMC3, LAMP1, LAMP3, LAMP5, LAMTOR1, LAMTOR2, LAMTOR3, LAMTOR4, LAMTOR5, LANCL1, LANCL2, LAP3,
LAPTM4A, LAPTM4B, LAPTM5, LARGE1, LARGE2, LARP1, LARP1B, LARP4, LARP4B, LARP6, LARP7, LARS1, LARS2, LAS1L, LASP1, LATS1, LATS2, LAYN, LBH, LBHD1, LBR, LBX1, LBX2, LCA5, LCA5L,
LCK, LCLAT1, LCMT1, LCMT2, LCN10, LCN12, LCN2, LCN6, LCN8, LCNL1, LCOR, LCORL, LCP1, LCP2, LCTL, LDAF1, LDAH, LDB1, LDB2, LDB3, LDHA, LDHB, LDHD, LDLR, LDLRAD3,
LDLRAD4, LDLRAP1, LEF1, LEKR1, LEMD1, LEMD2, LEMD3, LENG1, LENG8, LEO1, LEPR, LEPROT, LEPROTL1, LETM1, LETM2, LETMD1, LGALS1, LGALS12, LGALS3, LGALS8, LGALSL, LGI2, LGI3, LGI4, LGMN,
LGR4, LGR6, LHB, LHCGR, LHFPL2, LHFPL4, LHFPL6, LHPP, LHX1, LHX2, LHX3, LHX4, LHX5, LHX6, LHX9, LIAS, LIAT1, LIF, LIFR, LIG1, LIG3, LIG4, LILRB1, LIMA1, LIMCH1,
LIMD1, LIMD2, LIME1, LIMK2, LIMS1, LIN28A, LIN28B, LIN37, LIN52, LIN54, LIN7A, LIN7B, LIN7C, LIN9, LINC03040, LINC03042, LINGO1, LINGO4, LINS1, LIPA, LIPE, LIPG, LIPH, LIPT1, LIPT2,
LITAF, LITAFD, LIX1, LIX1L, LLGL1, LLGL2, LLPH, LMAN1L, LMAN2, LMAN2L, LMBR1, LMBR1L, LMBRD1, LMBRD2, LMCD1, LMF1, LMF2, LMLN, LMNA, LMNB1, LMNTD1, LMNTD2, LMO1, LMO2, LMO3,
LMO4, LMO7, LMOD1, LMTK1, LMTK2, LMX1A, LMX1B, LNP1, LNPEP, LNX1, LNX2, LOC100505841, LOC102723971, LOC112694756, LOC400499, LOC645967, LOC730098, LONP1, LONP2, LONRF1, LONRF3, LOX, LOXHD1, LOXL2, LOXL3,
LPAR1, LPAR2, LPAR3, LPAR4, LPAR5, LPAR6, LPCAT1, LPCAT3, LPCAT4, LPGAT1, LPIN1, LPIN2, LPIN3, LPL, LPO, LPP, LPXN, LRAT, LRATD1, LRATD2, LRBA, LRCH1, LRCH3, LRCH4, LRFN2,
LRFN3, LRFN4, LRFN5, LRIG1, LRIG2, LRIG3, LRMDA, LRP1, LRP10, LRP11, LRP12, LRP1B, LRP2, LRP2BP, LRP3, LRP5, LRP5L, LRP6, LRP8, LRPAP1, LRPPRC, LRR1, LRRC1, LRRC10B, LRRC14,
LRRC15, LRRC17, LRRC2, LRRC20, LRRC23, LRRC24, LRRC25, LRRC26, LRRC27, LRRC28, LRRC34, LRRC36, LRRC37A3, LRRC37B, LRRC3B, LRRC4, LRRC40, LRRC41, LRRC42, LRRC45, LRRC46, LRRC47, LRRC49, LRRC4C, LRRC56,
LRRC57, LRRC58, LRRC59, LRRC61, LRRC63, LRRC7, LRRC71, LRRC74B, LRRC75B, LRRC8A, LRRC8B, LRRC8C, LRRC8D, LRRC9, LRRCC1, LRRD1, LRRFIP1, LRRFIP2, LRRIQ3, LRRK1, LRRK2, LRRN1, LRRN3, LRRN4CL, LRRTM1,
LRRTM2, LRRTM4, LRSAM1, LRTM2, LRTOMT, LRWD1, LSAMP, LSG1, LSM1, LSM10, LSM11, LSM12, LSM14A, LSM14B, LSM2, LSM3, LSM4, LSM5, LSM6, LSM7, LSM8, LSP1, LSR, LSS, LST1,
LTA, LTA4H, LTAP1, LTB4R, LTBP1, LTBP2, LTBP3, LTBP4, LTBR, LTC4S, LTF, LTN1, LTO1, LTV1, LUC7L, LUC7L2, LUC7L3, LURAP1, LURAP1L, LUZP1, LUZP2, LVRN, LXN, LY6D, LY6E,
LY6G5B, LY6G5C, LY6K, LY75, LY86, LY9, LY96, LYAR, LYL1, LYLDT1, LYN, LYNX1, LYPD1, LYPD3, LYPD5, LYPD6, LYPD6B, LYPLA1, LYPLA2, LYPLAL1, LYRM1, LYRM2, LYRM4, LYRM7, LYRM9,
LYSET, LYSMD1, LYSMD3, LYSMD4, LYST, LZIC, LZTR1, LZTS2, LZTS3, M1AP, M6PR, MAB21L1, MAB21L2, MAB21L3, MACC1, MACF1, MACIR, MACO1, MACROD1, MACROH2A1, MACROH2A2, MAD1L1, MAD2L1, MAD2L1BP, MAD2L2,
MADCAM1, MADD, MAEA, MAEL, MAF, MAF1, MAFA, MAFB, MAFF, MAFG, MAFK, MAG, MAGEA12, MAGEB10, MAGEC1, MAGEC3, MAGED1, MAGED2, MAGEF1, MAGEL2, MAGI1, MAGI2, MAGI3, MAGIX, MAGOH,
MAGOHB, MAGT1, MAIP1, MAK16, MAL, MAL2, MALSU1, MALT1, MAMDC2, MAMDC4, MAML1, MAML2, MAML3, MAMLD1, MAMSTR, MAN1A1, MAN1A2, MAN1B1, MAN1C1, MAN2A1, MAN2A2, MAN2B1, MAN2C1, MANBA, MANBAL,
MANEA, MANEAL, MANF, MANSC1, MAOA, MAOB, MAP1A, MAP1B, MAP1LC3B, MAP1S, MAP2K1, MAP2K2, MAP2K3, MAP2K4, MAP2K5, MAP2K6, MAP2K7, MAP3K1, MAP3K10, MAP3K11, MAP3K12, MAP3K13, MAP3K14, MAP3K15, MAP3K2,
MAP3K20, MAP3K21, MAP3K3, MAP3K4, MAP3K5, MAP3K6, MAP3K7, MAP3K7CL, MAP3K8, MAP3K9, MAP4, MAP4K1, MAP4K2, MAP4K3, MAP4K4, MAP4K5, MAP6D1, MAP7, MAP7D1, MAPDA, MAPK1, MAPK10, MAPK11, MAPK12, MAPK13,
MAPK14, MAPK15, MAPK1IP1L, MAPK3, MAPK6, MAPK7, MAPK8, MAPK8IP2, MAPK8IP3, MAPK9, MAPKAP1, MAPKAPK2, MAPKAPK3, MAPKAPK5, MAPKBP1, MAPRE2, MAPRE3, MAPT, MARCHF1, MARCHF10, MARCHF11, MARCHF3, MARCHF4, MARCHF5, MARCHF6,
MARCHF7, MARCHF8, MARCHF9, MARCKS, MARCOL, MARF1, MARK1, MARK2, MARK3, MARK4, MARS1, MARS2, MARVELD1, MARVELD2, MARVELD3, MASP2, MAST1, MAST2, MAST4, MASTL, MAT1A, MAT2A, MAT2B, MATCAP1, MATCAP2,
MATN1, MATN2, MATR3, MAU2, MAVS, MAX, MAZ, MB21D2, MBD1, MBD2, MBD3, MBD3L1, MBD4, MBD5, MBD6, MBIP, MBLAC1, MBLAC2, MBNL1, MBNL2, MBNL3, MBOAT1, MBOAT2, MBOAT7, MBP,
MBTD1, MBTPS1, MBTPS2, MC1R, MCAM, MCAT, MCC, MCCC1, MCCC2, MCEE, MCF2L, MCF2L2, MCFD2, MCIDAS, MCL1, MCM10, MCM2, MCM3, MCM3AP, MCM4, MCM5, MCM6, MCM7, MCM8, MCM9,
MCMBP, MCMDC2, MCOLN1, MCOLN2, MCOLN3, MCPH1, MCRIP1, MCRIP2, MCRS1, MCTP1, MCTP2, MCTS1, MCU, MCUB, MCUR1, MDC1, MDFI, MDFIC, MDGA1, MDGA2, MDH1, MDH1B, MDH2, MDK, MDM2,
MDM4, MDN1, MDP1, MDS2, ME1, ME2, ME3, MEA1, MEAF6, MEAK7, MECOM, MECP2, MECR, MED1, MED10, MED11, MED12, MED12L, MED13, MED13L, MED14, MED15, MED16, MED17, MED18,
MED19, MED20, MED21, MED22, MED23, MED24, MED25, MED26, MED27, MED28, MED29, MED30, MED31, MED4, MED7, MED8, MED9, MEDAG, MEF2A, MEF2B, MEF2C, MEF2D, MEGF10, MEGF11, MEGF6,
MEGF8, MEGF9, MEIG1, MEIOB, MEIS1, MEIS2, MEIS3, MELK, MELTF, MEMO1, MEN1, MEPCE, MERTK, MESD, MESP2, MEST, MET, METAP1, METAP1D, METAP2, METRN, METRNL, METTL1, METTL13, METTL14,
METTL15, METTL16, METTL17, METTL18, METTL21A, METTL22, METTL23, METTL24, METTL25, METTL25B, METTL26, METTL2A, METTL2B, METTL3, METTL4, METTL5, METTL6, METTL8, METTL9, MEX3A, MEX3B, MEX3C, MEX3D, MFAP3, MFAP3L,
MFAP5, MFF, MFGE8, MFHAS1, MFN1, MFN2, MFNG, MFSD1, MFSD11, MFSD12, MFSD2A, MFSD2B, MFSD6, MFSD8, MGA, MGAT1, MGAT2, MGAT3, MGAT4A, MGAT4B, MGAT5, MGAT5B, MGLL, MGME1, MGMT,
MGRN1, MGST2, MGST3, MIA2, MIA3, MIB1, MIB2, MICAL1, MICAL2, MICAL3, MICALL1, MICALL2, MICB, MICOS10, MICOS10-NBL1, MICOS13, MICU1, MICU2, MICU3, MID1IP1, MID2, MIDEAS, MIDN, MIEF1, MIEF2,
MIEN1, MIER1, MIER2, MIER3, MIF, MIF4GD, MIGA1, MIGA2, MIIP, MIMS1, MINDY1, MINDY2, MINDY3, MINK1, MINPP1, MIOS, MIOX, MIP, MIPEP, MIPOL1, MIR1915HG, MIR9-1HG, MIS12, MIS18A, MIS18BP1,
MISFA, MISO1, MISP, MITD1, MITF, MIX23, MIXL1, MKI67, MKKS, MKLN1, MKNK1, MKNK2, MKRN1, MKRN2, MKRN3, MKS1, MKX, MLEC, MLF2, MLH1, MLKL, MLLT1, MLLT10, MLLT11, MLLT3,
MLLT6, MLNR, MLPH, MLST8, MLX, MLXIP, MLXIPL, MLYCD, MMAA, MMAB, MMACHC, MMADHC, MME, MMEL1, MMP11, MMP13, MMP14, MMP15, MMP16, MMP17, MMP19, MMP2, MMP24, MMP24OS, MMP25,
MMP26, MMP28, MMRN2, MMS19, MMS22L, MMUT, MN1, MNAT1, MND1, MNMIP1, MNS1, MNT, MNX1, MOAP1, MOB1A, MOB1B, MOB3A, MOB3B, MOB3C, MOB4, MOCOS, MOCS1, MOCS2, MOCS3, MOGAT2,
MOGS, MOK, MON1A, MON1B, MON2, MORC1, MORC2, MORC3, MORF4L1, MORF4L2, MORN1, MORN2, MORN4, MORN5, MOSMO, MOSPD1, MOSPD2, MOSPD3, MOV10, MOXD1, MPC1, MPC2, MPDU1, MPDZ, MPG,
MPHOSPH10, MPHOSPH6, MPHOSPH8, MPHOSPH9, MPI, MPLKIP, MPND, MPO, MPP1, MPP2, MPP3, MPP7, MPPE1, MPPED1, MPPED2, MPRIP, MPST, MPV17, MPV17L, MPV17L2, MPZ, MPZL1, MPZL2, MPZL3, MRAP2,
MRC2, MRE11, MRFAP1L1, MRGBP, MRI1, MRLN, MRM1, MRM2, MRM3, MRNIP, MRO, MROH1, MROH6, MROH8, MROH9, MRPL1, MRPL10, MRPL11, MRPL12, MRPL13, MRPL14, MRPL15, MRPL16, MRPL17, MRPL18,
MRPL19, MRPL2, MRPL20, MRPL21, MRPL22, MRPL24, MRPL27, MRPL28, MRPL3, MRPL30, MRPL32, MRPL33, MRPL34, MRPL35, MRPL36, MRPL37, MRPL39, MRPL4, MRPL40, MRPL42, MRPL43, MRPL44, MRPL46, MRPL47, MRPL48
